Organism: Mus musculus
Source: Gene Ontology annotations
Aspect: cellular component
Evidence codes: IBA biological aspect of ancestor; IEA electronic annotation; ISO sequence orthology

Genes annotated directly (1):
- Isy1 (spliceosome associated protein): part of, IBA

Genes annotated directly: part of, IEA; ISO (27):
Snrnp200, Snrpa1, Snrpb2, Snrnp40, Bud31, Xab2, Bcas2, Prpf8, Crnkl1, Syf2, Slu7, Snrpd3, Rbm22, Magoh, Cdc40, Casc3, Aqr, Prkrip1, Srrm2, Prpf19, Snrpb, Ppil1, Plrg1, Ppie, Dhx8,
Snrpd2, Cwc15

Genes annotated directly: part of, ISO (15):
Cwc22, Snrpf, Eif4a3, Rbm8a, Eftud2, Snrpg, Eif4a3l2, Snrpe, Snrpd1, Cdc5l, Cwc22rt3, Cdc5lrt9, Snw1, Cdc5lrt8, Eif4a3l1

Further genes annotated to more specific terms (1):
Prpf18

GO term: post-spliceosomal complex
A spliceosomal complex that is formed following the second splicing event and contains the spliced product, the excised intron, and three snRNPs, including U5.
Identifier: GO:0071020
Parent terms: is a spliceosomal complex
Child terms with annotated genes: U2-type post-spliceosomal complex (1)
